# factorbinding

Organism: Homo sapiens
Source: Harmonizome dataset GeneRIF Biological Term Annotations
Set type: biological term
Association: gene-biological term associations from literature-supported statements describing functions of genes
Measurement: association by literature curation

Genes (35):
- ADAM12 (ADAM metallopeptidase domain 12)
- ANO1 (anoctamin 1)
- BMP1 (bone morphogenetic protein 1)
- CDX2 (caudal type homeobox 2)
- CNOT6 (CCR4-NOT transcription complex subunit 6)
- CNOT6L (CCR4-NOT transcription complex subunit 6 like)
- CREB3 (cAMP responsive element binding protein 3)
- CYP2C19 (cytochrome P450 family 2 subfamily C member 19)
- DUSP1 (dual specificity phosphatase 1)
- EGFR (epidermal growth factor receptor)
- F2 (coagulation factor II, thrombin)
- F8 (coagulation factor VIII)
- FGFBP1 (fibroblast growth factor binding protein 1)
- FHL2 (four and a half LIM domains 2)
- GNAI3 (G protein subunit alpha i3)
- GREM1 (gremlin 1, DAN family BMP antagonist)
- HGF (hepatocyte growth factor)
- ICAM1 (intercellular adhesion molecule 1)
- IFNB1 (interferon beta 1)
- IGF1 (insulin like growth factor 1)
- IGFBP1 (insulin like growth factor binding protein 1)
- IGFBP2 (insulin like growth factor binding protein 2)
- IGFBP3 (insulin like growth factor binding protein 3)
- IGFBP4 (insulin like growth factor binding protein 4)
- IGFBP5 (insulin like growth factor binding protein 5)
- IGFBP7 (insulin like growth factor binding protein 7)
- IGFBPL1 (insulin like growth factor binding protein like 1)
- KLF4 (KLF transcription factor 4)
- KLK5 (kallikrein related peptidase 5)
- MET (MET proto-oncogene, receptor tyrosine kinase)
- PRKDC (protein kinase, DNA-activated, catalytic subunit)
- SPHK1 (sphingosine kinase 1)
- TGM2 (transglutaminase 2)
- VDR (vitamin D receptor)
- VWF (von Willebrand factor)
